Gene set: IRF1
Species: Mus musculus
Database: Enrichr library JASPAR PWM Mouse 2025
Set type: genes with a predicted binding motif of a transcription factor near the promoter
Resource: https://jaspar.elixir.no/

Genes (2499):
Snu13 HLA-DRA Dach2 Retreg3 Elk4 Cherp Ppm1a Elmod2 Tor1aip2 Cxcl13 Or6n1 Spink8 Tpst1 Dtd1 Ccdc201 Spata31g1 Or52e4 Efcab7 Or10g3 Rexo5 Or2a14 Colec12 OR8H3 Lrtm3 SERPINB3
Snap25 Samd12 Trarg1 Irak3 Timmdc1 Sdr9c7 Kdg4 Or8u3 Mtcl3 Glb1 Foxo1 Tgm7 Tcea1 Chordc1 Polr1b Klk1 Stn1 Mpz Tirap Nhlrc3 Prdx5 Hc Zhx2 Zfp36 Exoc2
Oas2 Chchd5 Tmem160 OR9H1 Stk33 Setx Slc38a1 Rmi2 Wdr24 Krt33a DEFB110 Pole2 Gabra2 MORC2 Sft2d1 Eif3d Eppin Gpnmb Ift43 Tyrp1 Gmpr2 Tram1l1 P2ry14 Glipr1l1 Ndufs7
Zfpm2 Snapc1 Icam2 Golm1 Tlr8 S100g Tomm7 Pfn4 HLA-DMB Them4 Ptrh2 Or5m9 Diaph1 Cd36 Ugt1a6a Immp1l OR5K4 Ccr2 Oxt Odam Cxcl10 OR2A4 Scoc Or4c11 Chmp1b
Zfp672 Rasl11a Pcdha10 Zfp608 Rnf19a M6pr PPP1R2B Tmsb10 Wscd1 Ano4 Smim10l1 Fgd5 OR8K5 Dhfr Cd53 Cadps2 Ccdc22 Ccdc62 Gpr15lg Il15 Pfkfb2 Tespa1 SERPINB1 Rnase1 Mmp15
Tenm2 Dctd Zmynd15 Atp6v1f Pcdhb4 Cacnb3 Steap3 Cd4 Tnfsf4 Aifm3 Faim Epha7 Wdr18 Zfyve19 Opn1sw Gkn1 Slc10a2 Lce1m Gstm1 Kmt5c Or6c2 Neurod6 Grik5 TAS2R40 Cxcr5
Commd3 Saxo5 Ccni Phf8 Clasp1 Zc3h12b Klrd1 DYNLT1 Slc39a2 Ccdc150 Catip Sycp3 Crispld1 FAM236B Cimip6 Zic3 Tas2r138 Ptch2 Fem1c Ogt DEFB103B Degs2 Klk6 Tmod4 Ap1m1
Irf2 Slamf9 Creg1 FAM9B Pds5b Tnrc6a Vma21 Cngb3 Neb Kitl Mettl17 Kcnab1 Ankrd37 Enox2 Esr2 Nampt Rnf7 Klhl41 Or5m3 Dpp6 Adam28 Slc5a8 Wls Ephx1 PNMA6F
Stk4 Cd200r1 Fmo1 Drg2 Dsg1a Ccn6 Zbtb7a Ccdc93 Rab38 Nr1h4 Nutf2 Runx1 Swt1 Atoh7 Fmo5 Anxa1 UGT1A3 Tmem140 Mcidas Nudt21 Trpv2 Dimt1 Or1n1 Arx Or2d2
Mtf2 OR4C46 Bmp3 Arpc3 Lamtor1 Nkx6-3 Pzp2 Lta4h Tmod3 Gcm2 Akap9 Fhip1a Odad4 Mrln C1s1 Clcn3 Prss2 H2ap Tpr Fan1 Ptpn21 Desi2 Kansl1 Antxrl Med7
Otc Fzd6 Klhl22 Rcbtb1 Armcx1 Erh Rai14 Agtr2 Enpp4 Izumo4 Lrguk Tnk1 Ttc23 OR5T2 LCE7A Rpl6 Rbmxl1 Il2 Smim11 Tmprss7 Mrpl4 Ddx18 Ankra2 RHCE Tor3a
Tmem167 Prpsap2 Csde1 Sh3gl2 Fbxw10 Poglut3 Zzz3 Pakap Ocrl Dot1l Gmps Arl14ep Zfp366 Nop16 Itga4 Cyp26b1 Setd6 Ldlr Myot Gnrhr Ttpal Rspo4 Pomt1 Tbc1d20 Dppa3
Bnip3 Klhl28 Tmprss5 Sema4f Mbd3l1 Hoxa9 Chac2 Ikzf2 Zfp488 Angpt1 Grhl3 Tmem120b Bex3 OR7D4 Emcn Rad18 Ctso Zc3h3 Odf2 Mynn Pemt Fggy Spta1 Cfhr1 FCGR1A
Mapk10 Hhla1 Copb2 Txnl4a Cysltr1 Srek1ip1 Or6x1 Elof1 Or4f6 Atad2 Clec12b Ccr1 Acad10 TAS2R10 Ephx4 Med24 Frmd3 Ipo9 Pcdhb6 Tfec Bpnt1 Fbxl12 Hmgn5 Colq Tubg1
Gpr75 Ctnnbl1 Mindy1 Slc51b CES2 ZNF174 Pcdha4 Cd209a Dpp8 Rps6ka5 Tpte Fam53c Ipcef1 Ikzf3 Anapc5 Gucy2f Selenop Vit Coa4 VN1R4 Aga DNAH7 Adgrl4 Rab11a Cfap206
Slc13a1 Mlh3 OR2T5 Tubb4a Jchain Casc3 Sptlc1 Slc9a7 Or56b2 Rad52 Nvl Tnfaip6 Cdkal1 Adgrg4 Prmt2 Or8d2 Bdh1 Plxna2 Ptprq Enam Lasp1 Bub3 OR7G1 Cdrt4 Cox7b2
Prex2 Sfpq Evi5 Tbx20 F2rl2 Elp2 Tent5d Nlrp9b Bhmt Kbtbd7 Mindy4b-ps Dcx Cul5 Klhl24 Ccnyl1 Mfap2 Fam167b Brms1l Cep126 Slc14a2 Slc48a1 OR14A2 Rbms2 Clec7a Stox1
Or9k2 SLC9C2 Trib2 SLCO6A1 Cct8 Fsip1 Katna1 Mef2b Ido1 Fpr2 Tasor2 Rgsl1 Apobec4 Oxnad1 Snupn Tktl2 Nrxn3 Pcdhb1 Ska2 Mapkap1 Gzma Zp3 Gdf3 H3c13 Cripto
Il4 Or52p1 CT45A10 Max OR2T7 Tm4sf20 Nsun5 Ppy Otor Tsga13 Scn8a Rsbn1 Tmbim1 SPDYE21 Tk2 Ccdc188 Rplp2 Trim45 Vma12 Triqk Gtf2a1 Atp5po Scgb3a2 Gpr141 Bank1
Rpl32 Pola1 Nol12 Lzts1 Tpgs1 Shbg Ifi211 Zc3h14 Cish Rfk Polr1a Cep72 Ctsc Zfp1 Tmem209 Mfap1a Mrpl11 Mrps34 Znf83 Amelx Mcm10 Prkcg Dclre1c Adgrg7 Cpt1a
Hoxa10 Tbx18 Mtmr10 Or10j5 Pvrig Aimp2 Tek SLFN11 Vsnl1 Dcun1d1 Stag2 Bcl7b DEFB136 Idnk Sparcl1 Zfhx2 Bltp1 Tpcn2 Usp9y Ubxn2b Tdrd1 Sorbs2 Ifne TAS2R13 Drc2
Rbbp6 Gngt1 Cdk5rap1 Trem2 OR7G3 Rad51c Milr1 OR2AK2 Caln1 Usp48 Amtn Ibsp Or11g2 Pcdhb9 FAM72D Or10q1 Tifab Pcdhgb5 Sumo2 Myl1 Hemk2 Cycs Ccnb3 Aco1 Sytl2
Cavin4 Myog OR51T1 Ccdc112 Fignl1 Msrb2 Abhd13 OR5B2 OR2AJ1 Gpr52 Cdc37 Oosp2 Lpin2 Rnase9 Tax1bp1 Cpa2 Paqr5 Mrpl30 Tceal1 Abcf3 Micu2 Ifit1bl2 Arsj Slc12a1 Vps4a
Dkc1 Tyms Tbca Zfp503 Fam228b Xiap Actbl2 Susd6 Or8b4 Pappa Il7r Or5m8 Ptpn20 Crisp2 Eloc Scpep1 OR7G2 Ccdc57 Tcim Pfkm Ghr Degs1 Tmem106b Slc25a40 Tex13b
Septin3 Fzr1 Alas2 Cenpa Tmem128 Zbtb12 Baat Scfd1 Rhbdd2 Trim26 Slc25a21 Fkbp1b Msantd4 Or52n2 Pnpla3 Rrm1 Vipas39 Trmt2a Mss51 Thsd4 Or10a2 Itgal Ppp2r3c Igf2bp3 Cd300e
Zfand6 Dennd2d Slc22a13 Aida Slc25a43 Zbbx Bmx Tnfsf9 Msantd5 Zfp428 Exoc1l Or2v1 Tspan32 Pigr Ano5 Cuzd1 Sh3bp5l Tcf23 SUPT20HL2 Fancm Zfp346 Lipt1 Jkamp Dnajc5b Mx1
Rcc1 ADH1B Kmo Isca1 Exoc6 Fbxo47 Tex51 Aldh1a1 Sox30 Tmem9 OR13C8 Pou6f2 Sae1 Orm2 Or4q3 Ldah Kat2b Kcnk15 Gpr65 ZNF280B Ppp4r3c1 Itk Gypc Azin2 OR4X2
Prss54 Prr5l Coil Snd1 Hnrnph2 Or8b12 ACSM2B Ugt1a7c CCL23 Myh1 Higd2a Dusp28 Proser3 Or4e1 Spag5 Mitd1 Or8k3 Rere Fhl5 Gnat3 Stpg4 Hdgfl2 Mageb6-ps Gstp1 G3bp1
Vps41 Stx19 S100z Ywhab Foxi3 Avl9 Csrnp3 Hsd17b13 Nlrp1a Hapln1 Olfml1 Spmip3 Dffa Atg14 Ercc5 SLFN12L SERPINA3 Rnaseh1 OR2AP1 Or6c70 Cimap3 Pax9 Lrrc19 Card11 Klk5
Or10g9 Ctla4 Sack1c Efcab5 Cela3a Eif1b Klhl32 Rnf150 Ehbp1 Pip4p2 Or8d1 Mgat4c Cs Nemf Pla2g4e Dmtf1 Qrfpr Mmp19 Mmp12 Or2w3 Itpka Ndufs4 Slco1c1 Fam117a Stk24
Prss58 OR1A2 Psme3 Clec2d Cpa4 Pip4p1 Foxf2 Cd34 Actr2 Uspl1 Robo2 Cradd Tmprss11f Cdh19 SULT1C4 Glyat Phactr1 Gcat Abca4 Inpp4a Or13a1 Gnao1 Serpind1 Or5as1 Shroom1
Or5ap2 Nop58 Fam3c Gsdmc Iapp Nyap2 Odaph Ermp1 Prnp OR2A2 Thoc7 ZNF362 Tmeff2 Mrps17 Or5an1 Tktl1 OR4F29 Smpdl3a Setd1b Ttc29 Ccnt1 Nol3 Myc Kdelr2 Phka2 Tmem106a
ZNF721 Or8b3 Hepacam Ppt1 Krt5 OR4C45 Pycr3 Tulp4 Pabpc6 Kctd18 Cstf3 Tmem52b Dmxl2 PRAMEF7 Flg Dcakd Fsip2 Klhdc2 Spam1 Cyp7a1 Tgds Birc5 Cpne2 Wrnip1 Or4d5
Epgn Fyn Cstl1 Meioc Tmem220 Sema6a Inpp5b PRR23B OR10H2 Ppfia1 Fbln5 ZNF724 Tdp1 Rttn Pptc7 Or10x1 Klrk1 Mageb18 DYNLT2 Taf1a Ubap2 Or2a12 Cntnap4 Esr1 Cnga4
Or6c76 Eid1 Ankle2 Krt12 Nrxn1 OR4C16 Tsc22d4 Efcab11 Sipa1l1 Lamtor5 Omg Gid4 Lnp1 Pls3 Tmem174 Ccdc70 Slc35b2 Epyc Osr2 Lelp1 Srl Ankub1 Apoo Ca1 Hspb1
Rnf17 Atg7 Prrx1 Dennd4c Myadm Capza2 Or56a4 HLA-DQB2 Igip Syce1 Gpx8 Brcc3 Mc2r Rbsn Lipc Pde6b Mbnl2 Ripor3 Coq8a Cltrn Tgfb3 OR1I1 Fabp7 Opcml Rbm44
Atxn2 Atxn1l Tenm4 Entpd6 Cd46 Mrpl44 Mccc2 OR2T8 Or2h1 Fmr1nb FCGR2C Lhfpl1 Adra1a OR5H15 Or5c1 Foxn4 Pmel C1qtnf5 Cdk19 Pnkd ZNF845 Bnip3l Nom1 Polr3e Bbip1
Tmem126b Hoxd11 MS4A6A Slitrk6 Plscr1 Nars1 OR11A1 Anxa13 Ccdc141 Mrpl16 Mmp8 Wtap Kcnh8 KRTAP13-3 Gpa33 VN1R5 Ddi1 Icos Map3k19 Anxa5 ZNF558 Cav1 Otol1 Prss57 Mib1
Cachd1 Or10a3 Sirpb1a Fhit Cldn7 Itga6 Rapsn Rasgrp4 Il25 Pigk Vsig2 Nrl Spata46 Ca8 Slc15a5 Med12 Kdm5a Tnni3 Havcr1 Fis1 Rubcnl Sh3d19 Sdhc Il10 TRIM6-TRIM34
Bud13 Rgs4 Gata4 Ppp3r2 Pcdhga11 Slc67a1 Nphp4 Ostn Mettl1 OR2A1 Xrn2 Lmtk2 Actr8 Slc61a1 Dhrs7 S100a11 Tia1 Epha3 Pimreg Trmt1l Tmprss6 H2BW1 MIURF Aasdhppt Fyco1
Pot1a Nmbr Nkd1 Syt12 Pdcd2 Fundc2 Ncbp1 Zcchc12 Hspe1 Lrrc15 SPIN2B Retnlb Nsmce4a OR2J2 Slc22a2 Trim50 Mier3 Slc15a2 Hormad1 Aoc1 Gabrg1 Cutc Il9 Hacd4 OR5T3
Gimap1 Pi15 Tnfrsf14 Zcchc13 Zfp329 ZNF233 Rbm12b1 Polr1d Dusp21 Zfp750 Cd24a Rnase4 Dync2i2 Rdm1 Fgf13 Sdc2 Pla1a Gal3st3 Ccdc169 Chia1 Htr1a Ros1 Or5d3 Aadacl4 Gpha2
Crisp1 Slc25a16 Ppp1r14a Abca9 Otoa Lamp2 Ramac Alx4 Adar Rgs21 Clic1 Cnga1 Or1s2 Ifi44l Adcyap1 Fbxo36 Zfp692 SLCO1A2 Polr1e OR14C36 Ppp1r12a Rnf128 Trim5 Or51i2 Clpx
Ift22 ZNF383 Znhit3 Col1a2 Gpr85 Tex47 Cox17 Plxna3 Atad1 Mpp2 Or4c12 Sf3b2 LPA Pcdha2 Gbp2 Thumpd3 Tchhl1 Cox7a2l KRTAP10-11 Afm Galr3 Ang Cd209b Il17f Nox3
Glod5 Rpgrip1 Cldn25 Irag2 Smc1a Rora H2ac20 E2f6 Pcdha12 C4bp Rdh16 Brinp3 Sema4g Rsph4a Tdo2 Slc35b3 Spata17 Ttf2 Mknk1 Acod1 Slc9b2 Zfp775 Pik3c3 Krt17 Slc4a4
OR5W2 Adamts6 Cntln Dph6 Ube2z Vsig1 Fer Psmb2 Tnfaip8l1 Trip13 Ccdc50 Serbp1 Chrna9 Lrrc8d Gtf3a SPATA31F1 Mylk Thoc2 Kcnj8 Rd3l Vtcn1 Ifnk Sema6d Glmn Agr3
Fam13a Gipc3 Cd300c Ccdc179 Or2w1 Atp6v1b1 Vcam1 KRTAP4-12 Kif20b Abca8b Slc25a38 TNFRSF10D Alyref Birc2 Nup54 Cdx4 Zscan12 Spesp1 Tmprss4 Cd226 OR7C2 Slc4a5 Tmem163 Rptn Serpinb9
SSX4B Tmem215 Inhca Ccar2 Mettl4 Slco4a1 Plscr5 Mns1 Lbp Gpr15 Or9g4 Cldn10 Rpl35 Ash2l Cd38 Mrpl41 Or5b12 Golga3 Map7d2 Tlr4 Eci2 Tmem232 Adipor1 Rps6ka3 Spop
Ebpl Tacc2 Xkrx Cbln2 Ppp1r15b Sirt1 Meis1 Fancl TCP11X1 Deptor Srsf4 Nmt2 Rmdn2 Fshb Mbip Fchsd2 Bend5 Fyb1 Or10w1 Prr9 Acsm4 Togaram1 Mef2c Garem2 Pmp2
Pcdha3 Tmprss15 Lhfpl5 Stat2 Klkb1 Syce2 Clrn3 Tfeb Epha4 Or52j3 Gatad1 Or4p4 Kdm4c Or52a5 Nuf2 Trmu Eml6 Armcx5 Tm4sf19 Pigs Eme1 Pwwp3b Topbp1 Zfp426 Mpp3
Rcc2 Ccdc124 Or4f17 Nasp Zfp609 Tlk2 Styk1 Eef1akmt3 Zpbp2 Hoxd3 Acot9 OR8G3 Lrp1b Adck5 Dcst2 Pter Lrrtm3 Synj2bp Actr5 Serpinb8 Nbdy Mtap Lama1 Ttll9 Ppp2r2b
Med6 Spcs2 Rcan1 Fgl1 Zkscan7 LY6S Snx6 ZNF429 Scn3a Atp6v1c1 Srp54a Cacng8 Muc16 Plcl2 Cdca8 Sgpp2 Il1rl1 Wdfy1 Cpvl Mtr FPGT-TNNI3K Fabp2 Tspan13 Pgcka1 Fam171a1
Obi1 Or2i1 Mboat1 Or6k6 Sec14l2 Rarb Ugt2a1 LILRB5 Cd247 Mtmr11 Amhr2 Slc30a3 Cdkl5 Klhl36 Sycp2l Rbm38 Zfp711 Slc25a36 Kantr Ssmem1 Cytip Zfp532 ZNF444 Cmpk2 Crtam
Rgs3 Lpar6 Smco1 Cfap144 Gng8 Trim2 Rnase6 Col28a1 Or1j4 Acot1 Mrps10 Stab2 Heatr4 Arid3c Nsun7 Cplane2 Zfp473 Atp5f1a Acss3 Mnd1 Pla2g12b Or51b6 C1galt1c1 Tprg1 CTAG1B
Brca2 Tmem94 Ndufb6 Cnbd1 Ccdc68 Slc5a12 Haus5 Acyp2 Mterf1a Tmem69 Rhobtb1 Nprl3 Acrv1 Zfp827 Lhfpl6 Slitrk2 Or5k3 Trip12 Ttr Stk25 Fbp1 B4galt7 Spaca6 Sec14l4 Or6c74
Slc25a15 Asz1 Elovl3 Guca1b Fam177a 2510039O18Rik Sfswap Fgf14 Nefl Treml1 Apobec1 Ifnl2 Fign Primpol Or4d6 Or5b3 Nr2f2 Scn10a Wdr75 Tmprss11a Sh3pxd2a Mtfr2 Vps11 Apool Or10a4
Ints6l Coq2 Epsti1 KHDC3L Raet1e Dusp22 Prr32 Gripap1 Mypn Disp1 KHDC1L Pkhd1 Rnf39 NT5C1B-RDH14 Poldip3 Malsu1 Gja1 Dux Ahsg Nlk OR7E24 Pi4k2b Lgi4 Ift74 Or2b6
Ung Rpl36al Ccdc73 Cfap299 Pigm Or10g6 Ccdc97 Sult1e1 Npsr1 Ttc14 Qtgal Mmp13 Tcf7l2 Ccdc181 Eif4a3 Prss12 Champ1 S100a9 Nopchap1 Trdn Tfap2d Casp3 Esrp1 Garin1a Jtb
Pom121l12 Meikin Slc27a2 Hmgxb4 Evi2b Pou2af1 Or2a25 TCL1B Polr3c Wdr45 FMC1-LUC7L2 Litaf Chrna10 Gcm1 Myrfl Bcl11b Ap2s1 Usp32 Slc25a13 Slc35f6 Bdkrb1 Ms4a2 Vps72 Aar2 Tlr1
Arl6ip1 Pgghg Ctnnd1 Cog3 Mrpl13 TUBA3C Btn1a1 Tceal6 Gna13 Tbx22 Cnih1 Etnppl Dnajc13 Flt3l Taar9 Hpgd Or2c1 Slc9a8 Frrs1 Myt1l Gp1ba Or5al1 Septin10 Ccl3 Tm4sf1
Xdh Taf4b Hdhd5 Ndufaf4 Fer1l5 Chrna1 Ddx60 Tmem45a Fn1 Tmed4 Tunar Dtymk Itgav Stx18 Prpf38a Cimap1c Strc Rnase10 Ctxnd2 Prkaa1 Or51q1 Ankrd44 Dnajc17 Rbm41 Gulp1
Acbd6 Sema3c Plekha3 Fbxo8 Magohb DEFB107A ZNF34 Mmp3 Mroh2b Jmjd1c Ctps2 Grid2 Araf Zbp1 Kiz Or8i2 Mlxipl Klrc1 Mybpc1 Arg2 Srms Dstyk Cd69 Pom121 Pcdha8
H2bc4 Col4a5 Dnmt1 Gja5 Or4k2 Ints2 Ift70b Pcdhgb4 Cmc4 Ccr9 Cox7a2 Dynlt5 Pdhx Mfhas1 Zfp521 Ear3 Slc7a13 Spc24 UTP14C Pcdhga6 Clasp2 Cdon Or8a1 Kcnv2 Gpr171
H2ab2 Lipi Rxfp2 Col8a1 SPINK9 Zc3h7b Pax4 Slc17a7 Lxn Atg2a ZNF395 Dhrs2 Asmt Ifi30 Rragb Aoah Tpk1 Fmo4 Myb Haus1 Tfpi2 Cdca3 Pcdhga9 Slc1a3 Erbin
Ahsa1 Dand5 Srprb Smyd4 Mmab Nim1k Ddx52 Mpc1l Tslp Cdc25a St8sia3 KIR2DL4 Tnmd Slc27a6 Spmip11 Tigd4 ZNF606 H4C15 Sprr3 Ranbp1 Chl1 Ppp1r8 Cyb5r4 ZNF77 Emc4
Spcs3 Plp1 Or3a1 Xirp1 Smarcal1 Pm20d1 Tbcc Tssk4 Ebag9 Rnasek Csta1 Trappc11 SLC60A2 Eif1ax Fcrl1 Glyatl3 Slc39a3 Arid5b Cacna1e Cbx1 Tnfsf14 Mark1 Brk1 Wdr1 Cmss1
TAAR8 Pcdhga5 Sp8 Csrp1 Ap4s1 Pik3c2g Cdh5 Zbtb48 Fuz Sub1 Mtg1 BUB1B-PAK6 Col3a1 Tmem200c Bmp15 Or4k5 Lrp10 Or51m1 Otogl Tpo Wnt8a Edil3 P2ry12 Hoxb3 C4a
Or6a2 Bcl10 Or2y1 CYP2A7 Kctd4 Il1rl2 Trim15 Sst Nrcam Wdr59 Vdac2 Or4l1 Mtx3 Or1r1 Bsx Irgm1 Rapgef2 Aen Melk Nts Lynx1 Il33 Eri2 Slc26a7 Samsn1
Agl Capza1 ZNF358 Or51g1 Samd9l B3galt2 Asb9 Ctss Clcc1 Sctr Tma16 Emc2 Ssbp1 KRTAP5-11 Jarid2 Stag3 Or52e2 Ctrb1 Ccdc60 Chrnb3 Rwdd2b Dusp10 Elp4 Prkag3 Tcap
Cenpw KRT6C Bcl6 Cuedc1 Cpb1 Pex2 Pla2g15 Sall4 Phf11 Tmppe Naif1 Tmco1 Cfap141 Mogat2 Shc3 Or5d18 Dmrta1 Uts2b Fosl2 Ddias Dpep2 Or10d3 Aadat Calcoco1 Spint4
Cep15 Gprasp1 DEFB128 Pklr Ccn4 LOC107987479 Adam12 Bin1 Flrt3 Rhog Tlr7 Szrd1 Depdc1a OR8U1 Epb41l3 Sucla2 Chodl Fam169a Hsd3b1 Upp1 Loxl2 Cenpc1 Mical2 Dntt Stoml3
Smim29 Atg4a Sepsecs Onecut1 ZNF747 Cxxc4 Srrt Adam22 Papln Kit Rnf148 Pcdhb12 DEFB132 Tfcp2l1 Rpl29 Gipr Dync2i1 Mcemp1 Lrrtm4 Gpr88 Or11h4 Myh13 Sec14l3 Wfdc13 Lama4
Snx33 Hbq1a Anxa10 Cdk6 Pbld1 Cntnap2 Rnf133 Ccdc28a Fyttd1 TAS2R3 Extl3 Tecta OR51V1 Ubxn1 Tnfrsf4 Rtp4 Meig1 Atp8a1 Itih2 Lman2l Ell2 Adgrl3 Pld2 Or4b1 Dnah17
Sult1b1 Hao1 Mrpl9 ERVFRD-1 Pik3cg Cfb Telo2 Napsa Maff H2bc13 Rfx5 Dbf4 Oasl2 Vhl Ermap Vwa2 OR12D3 Hcfc2 Ptprc Adam20 Ly6l Or52r1 Pcdhb7 Heatr1 Bcl2a1a
Or2ag2 Jrk Pcdhgb1 Ugt3a2 Ciart CEACAM21 Mios Eif2s2 Gprasp3 Slc51a Omd Ms4a5 Hesx1 Fam228a Slc9b1 Hilpda Utp15 Crybg3 E2f2 KRTAP4-3 Ldoc1 Spint1 Armc1 Git1 Or51f1
Vegfd Sqle Strit1 Riiad1 Cimap1d Pou3f4 Eqtn Ca5b Ppp1r1c Usf1 Heatr5b Rgs18 Ddx11 Pcdha1 OR5AC2 Tex13d Mettl8 Maip1 Cd40lg Pisd Csf2rb Serpine1 Lum Dspp Or6c6
CLEC4C Or9i1 Exosc4 Slc22a14 Tspan6 Srebf1 Bche Pdcl Efemp1 Actc1 Kctd1 Ercc4 Ist1 Kiss1 Or4a15 Nxph1 Prpf40b Sostdc1 Gask1a Pde7b Sertad3 Uprt Nol6 Cnot11 Mtch2
H1f6 Txnrd3 Tmc3 OR4C6 Spink5 Vta1 Pcdhgb7 Bbs5 ATP5MGL Arhgap42 Mitf Rnpc3 Ccr3 Mstn Fam131c Ggt6 Zdhhc20 Cln8 Nit2 Atosa Dnajc24 Ccl19 Prr11 Ccdc39 Pcdha9
Lrif1 Hrc Ndufab1 Tox4 RSPH3 OR5M1 Nudcd2 Uba3 Fbl Tagln Or10ad1 Rem2 Cenpe Snip1 Plscr4 Ccl5 HLA-DRB5 WASHC2C Zpld1 Tas2r146-ps1 Mob3a Plpbp Ndfip2 Asah2 Ifi44
Musk Ccdc3 Ggt5 Fdcsp Cd101 Bub1b Cox15 Trim38 Magea10 Zswim2 Gpr18 Cbx6 Acsm1 Rfx6 Rlig1 Pdcd1lg2 Pofut3 Taar1 Trpm3 Pdzd2 TP63 Atp10b Crebzf Cmc2 Zranb2
Mapk3 Psd3 Calca Serpinb6a Cimap2 Tmem270 Bbox1 Lnx1 Atg4c Cylc1 Cep250 Tmem156 Rps14 Slc7a8 Sox6 Nif3l1 OR5P2 OR5K2 Brd9 Wdr89 Tmem71 Ndc1 Ces1g Usp49 Rhoh
Uchl3 Rplp1 Tbc1d32 Or4c15 Srpk2 CYP3A5 Bcl2l14 Kcnk10 Yju2 Nmnat2 Pou2f3 Idi2 ZNF566 Slc17a3 Ndufa3 Miga2 Pcdhga8 Atg16l1 Msr1 Cmtm6 Cdan1 Vwa3a Nfia Asb11 Sting1
Or5d16 Atp6v0a2 Tmem67 Rasgrp3 Prdx4 Ip6k1 Ogfr Adgrb3 Dnase2a OR13F1 OR4C5 Pcdha5 Soat2 Or5d14 Tnfsf13 Mad2l1 Dnajc5g TAS2R4 OR10AG1 Rp9 Hoxd4 Pmch Borcs5 Emid1 Psip1
Rell1 Lin7a Dscam Pcdh7 Pcdhgc3 Ift88 Fundc1 Blmh Ifna7 ZNF892 Cul1 Ptx4 Tmt1a Lsm6 CCZ1B Cfap410 Dop1a Aasdh Aldh4a1 Fbxl13 Rasl12 Chchd4 Trpc7 Spatc1 Arhgef2
Srpx2 Il21r Aim2 Gsdma Ush1c Ipo8 Ugt2a3 Ccdc172 Spag6 Smad6 Mybpc2 Rnf138 Zcchc7 Hdgf Or6c1 TAS2R14 Mcat Tc2n Bpifa1 Ccdc138 Slc17a1 Glra2 Gpr174 Stt3a Or6n2
Fam107b Capsl Lrriq4 Gp6 KRTAP4-5 Ncr1 Kdm2b Nlrp14 Yipf4 Pcdhga4 Nubp2 Hsd17b6 Foxn3 Mreg Msh4 Or6k3 Cyp8b1 Or10s1 Wfdc9 Rcan2 Rep15 Itih4 Myof Rab3b Vnn1
Cand2 Tenm1 Etv1 Trim43b Zc3h10 Dnaaf6 Gpatch1 Il18r1 Fgfbp1 CLDN34 Spink14 Or4d10 Tecrl ZNF780A Sass6 Aicda Ermard Mageb5 GPR75-ASB3 Cib3 Pcdhb16 Tspo Slc8a1 Tnfsf15 Or56a3
Spred2 Psmd4 Hnrnpc Fbxw20 Tspyl4 Hspa5 Moxd1 Cntn6 Or4k15 Mtln Abca6 Cftr Ndufaf1 Ripk2 Rhobtb2 Fam151b Kbtbd6 CYP4F12 Asic5 Prox1 Cdk14 Kif4-ps Slf2 Ube2u Acsm5
Or11h6 Ccm2l Smim31 Vwa5a Sptlc3 Pcdh10 OR5P3 Armcx4 Sf3b5 Ebf2 Or5a1 Gzmb Olr1 Tekt3 Tm2d3 Zfr Sult2a1 Xrra1 Lig4 Tmem40 Cdc14a Rab33b Ccl27a Dolpp1 Gsx1
Or11h7 Idh3a Olah Cpq Tchh Dmac2 Hells Kcnj16 Slc28a2 Thbs2 Atp6v1g3 Ccdc77 Dynlrb2 Clrn1 Tacr3 Tstd2 YY1AP1 Gramd1c Mvb12a Liph Kcnj14 TGIF2LY Pparg Fam240b Nlrp10
Lamp5 Lsm8 Mettl16 Grid2ip Prcp Or52n5 Ndufc1 Tub Mtm1 Ice2 Meis2 Ube2v2 Or56b1 Pmp22 Pxmp2 Ackr1 Vwa3b Apol7a Wdr62 Bsph1 Defa6 RBMY1D OR5L1 Slc6a20b Zkscan1 Thy1
REG1B OR4X1 Bms1 Nav2 Taf7 Agmat Ttc9c Cd300lg Gata1 Dnajc5 Smox Sh3bp2 Gpc5 Gpr87 Arfgap1 Zfp217 Nat8 Or52b2 BTN3A1 Gcnt3 Lrrc66 Chgb Trappc3l Mapre2 Gbp6
Exoc1 Trp53rkb Bbs1 Rad51ap2 Or6s1 Magt1 Serpini2 Tmprss11d Clta Fgd1 Meox1 Ptger3 Ager REG1A Aars1 Cpne8 Erbb2 Syt10 Hsd11b1 Snai2 Prkra Aqp5 Rtkn Ovch2 Col25a1
RIMBP3C Slc7a11 Cops2 Lnx2 Akr1b10 Taf5 Ranbp3l Celf3 Aldh7a1 Gclm Gltpd2 ZNF248 Plekhg1 Tectb Lhx6 N4bp2 Slitrk1 Sash3 Fgf10 Ocm Bltp3b Asb5 Cep44 Lrp11 Iffo1
Nr5a2 Mipep Ifrd1 Ly86 Fndc7 Adamts5 Spata31h1 Scg3 SERPINA1 Rpl38 CYP4F2 Or5v1 Kbtbd11 Mttp Pcdhga10 CYP4F8 Cttnbp2nl H2bc11 Eid2 Myo1e H2al3 Krtap3-3 Mllt6 Cdc37l1 Spata6l
Psph Tgm5 Nkiras2 Il22 Sod2 Ccdc66 Pgap1 Ifit3 Hmmr Oas1b Nxt2 OR7A17 Sirt5 Map2k6 Tspan31 Pcdhb5 Cabs1 Mageb2 ZNF345 Cabcoco1 Slc6a1 Oosp1 Atp13a5 FAM90A19 Mpeg1
Nr1i3 Mgst1 Polr2k Abcb1b Ccl24 Muc17 Mtmr2 Cdc5l Zc3h8 Ska1 Eid3 Il11ra1 Serpinb13 Daw1 Kat6b Ubl3 Tfap2b Arhgef7 Soat1 Armc7 Lrit2 Esd Jsrp1 Palm Btnl4
Gprc6a Cd300lf ZNF878 Lclat1 Prpf4b Robo1 Nfkbid Armh2 GTF2IRD2B Gbp5 KIAA0408 Coro1a Adrm1 Kplce Foxa1 Uty Nmt1 Tshb Fuca2 Tmem192 ISOC2 Arhgef26 Zfp90 Mrgprx1 A1cf
Vwf Fancg Klrb1 SLC22A9 OR8G5 Sfrp4 OR4A16 CMTM2 Potefam1 Mab21l3 Fam178b Naalad2 Spag16 Npvf Muc20 Klrg1 Lrrc39 Scarb2 Ntrk3 Zfp800 Cox16 Vamp4 Dcaf17 Myef2 Cers3
OR52I1 Cwc22 Zfp30 Mro Nlrp4e Prl Ecm2 Samd7 Gtf2a2 Xrcc4 Zcchc2 Colgalt2 Wnk3 Or5i1 Tal1 Akr1d1 Zc3h7a Cpa5 Hnrnpf Flt4 Kdm5d Rubcn
